# transcription elongation by RNA polymerase I

Organism: Homo sapiens
Source: Gene Ontology annotations
Aspect: biological process
Evidence codes: IBA biological aspect of ancestor; IDA direct assay

The extension of an RNA molecule after transcription initiation and promoter clearance at an RNA polymerase I specific promoter by the addition of ribonucleotides catalyzed by RNA polymerase I.

Genes annotated directly (13):
- POLR1E (RNA polymerase I subunit E): involved in, IDA PMID:34887565; IBA
- POLR2H (RNA polymerase II, I and III subunit H): involved in, IDA PMID:34887565
- POLR2E (RNA polymerase II, I and III subunit E): involved in, IDA PMID:34887565; IBA
- POLR1A (RNA polymerase I subunit A): involved in, IDA PMID:34887565
- POLR2K (RNA polymerase II, I and III subunit K): involved in, IDA PMID:34887565
- POLR1F (RNA polymerase I subunit F): involved in, IDA PMID:34887565; IBA
- POLR1B (RNA polymerase I subunit B): involved in, IDA PMID:34887565; IBA
- POLR1H (RNA polymerase I subunit H): involved in, IDA PMID:34887565
- POLR1G (RNA polymerase I subunit G): involved in, IDA PMID:34887565
- POLR2L (RNA polymerase II, I and III subunit L): involved in, IDA PMID:34887565
- POLR2F (RNA polymerase II, I and III subunit F): involved in, IDA PMID:34887565
- POLR1D (RNA polymerase I and III subunit D): involved in, IDA PMID:34887565; IBA
- POLR1C (RNA polymerase I and III subunit C): involved in, IDA PMID:34887565

Complexes and other annotated entities (1):
- DNA-directed RNA polymerase I complex: involved in, IDA PMID:34887565

Identifier: GO:0006362
Synonyms: RNA elongation from Pol I promoter; transcription elongation from RNA polymerase I promoter
Parent terms: is a DNA-templated transcription elongation; part of transcription by RNA polymerase I
